perichromatin fibrils
Danio rerio, Gene Ontology annotations

Structures of variable diameter visible in the nucleoplasm by electron microscopy, mainly observed near the border of condensed chromatin. The fibrils are enriched in RNA, and are believed to be sites of pre-mRNA splicing and polyadenylylation representing the in situ form of nascent transcripts.

Identifier: GO:0005726
Parent terms: is a cellular anatomical structure; part of nuclear chromosome; part of chromatin
Aspect: cellular component
Evidence codes: ISS sequence or structural similarity

Genes annotated directly (1):
- cpsf6 (cleavage and polyadenylation specific factor 6): located in, ISS
